Organism: Homo sapiens
Source: DisGeNET, curated associations
Class: Disease or Syndrome

Associated genes (29):
- HLA-B (major histocompatibility complex, class I, B): score 0.31; CTD; 9 papers
- IFNG (interferon gamma): score 0.31; CTD; 1 papers
- PARP1 (poly(ADP-ribose) polymerase 1): score 0.30; CTD; 1 papers
- ALB (albumin): score 0.30; CTD; 1 papers
- CAV1 (caveolin 1): score 0.30; CTD; 1 papers
- CSF3 (colony stimulating factor 3): score 0.30; CTD; 1 papers
- CTNNB1 (catenin beta 1): score 0.30; CTD; 1 papers
- EP300 (EP300 lysine acetyltransferase): score 0.30; CTD; 1 papers
- HLA-A (major histocompatibility complex, class I, A): score 0.30; CTD; 0 papers
- HLA-C (major histocompatibility complex, class I, C): score 0.30; CTD; 1 papers
- IFNA2 (interferon alpha 2): score 0.30; CTD; 1 papers
- MIF (macrophage migration inhibitory factor): score 0.30; CTD; 1 papers
- NEDD4 (NEDD4 E3 ubiquitin protein ligase): score 0.30; CTD; 1 papers
- NOS2 (nitric oxide synthase 2): score 0.30; CTD; 1 papers
- NUCB1 (nucleobindin 1): score 0.30; CTD; 1 papers
- PML (PML nuclear body scaffold): score 0.30; CTD; 1 papers
- PSMC5 (proteasome 26S subunit, ATPase 5): score 0.30; CTD; 1 papers
- PTGER3 (prostaglandin E receptor 3): score 0.30; CTD; 1 papers
- PTGIS (prostaglandin I2 synthase): score 0.30; CTD; 1 papers
- RB1 (RB transcriptional corepressor 1): score 0.30; CTD; 1 papers
- VCP (valosin containing protein): score 0.30; CTD; 1 papers
- CUL4A (cullin 4A): score 0.30; CTD; 1 papers
- CUL1 (cullin 1): score 0.30; CTD; 1 papers
- ELMO1 (engulfment and cell motility 1): score 0.30; CTD; 1 papers
- RBX1 (ring-box 1): score 0.30; CTD; 1 papers
- CELF2 (CUGBP Elav-like family member 2): score 0.30; CTD; 1 papers
- COPS5 (COP9 signalosome subunit 5): score 0.30; CTD; 1 papers
- FBXO6 (F-box protein 6): score 0.30; CTD; 1 papers
- DERL1 (derlin 1): score 0.30; CTD; 1 papers

Disease: Drug-Induced Stevens Johnson Syndrome
UMLS: C1274933
